Organism: Homo sapiens
Source: miEAA, NPInter mature

microRNAs (9):
- hsa-miR-668-3p
- hsa-miR-492
- hsa-miR-325
- hsa-miR-32-3p
- hsa-miR-490-3p
- hsa-miR-1278
- hsa-miR-361-3p
- hsa-miR-142-3p
- hsa-miR-138-2-3p

microRNA set: RAB7L1
